Chronic hemolytic anemia
Homo sapiens, DisGeNET, all sources

UMLS: C1387532
Class: Disease or Syndrome

Score 0.1 to 0.3 (7):
- HBB (hemoglobin subunit beta)
- TPI1 (triosephosphate isomerase 1)
- G6PD (glucose-6-phosphate dehydrogenase)
- PKLR (pyruvate kinase L/R)
- ABCG5 (ATP binding cassette subfamily G member 5)
- ABCG8 (ATP binding cassette subfamily G member 8)
- NHLRC2 (NHL repeat containing 2)

Score below 0.1, mostly text-mined (8):
- AK1 (adenylate kinase 1)
- CGA (glycoprotein hormones, alpha polypeptide)
- GPI (glucose-6-phosphate isomerase)
- HBA1 (hemoglobin subunit alpha 1)
- HBA2 (hemoglobin subunit alpha 2)
- KCNN4 (potassium calcium-activated channel subfamily N member 4)
- UBL4A (ubiquitin like 4A)
- HAMP (hepcidin antimicrobial peptide)
